Organism: Homo sapiens
Source: Harmonizome dataset Pathway Commons Protein-Protein Interactions
Set type: interacting protein
Association: protein-protein associations from low-throughput or high-throughput protein-protein interaction data
Measurement: association by data aggregation

Genes (14):
CRK, CTNND2, SRC, CSNK2B, ERBB3, CTNND1, PTPN1, ERBB4, FYN, EGFR, ERBB2, FER, CSNK2A2, CSNK2A1

Set: PCDHA10
protocadherin alpha 10. This gene is a member of the protocadherin alpha gene cluster, one of three related gene clusters tandemly linked on chromosome five that demonstrate an unusual genomic organization similar to that of B-cell and T-cell receptor gene clusters. The alpha gene cluster is composed of 15 cadherin superfamily genes related to the mouse CNR genes and consists of 13 highly similar and 2 more distantly related coding sequences. The tandem array of 15 N-terminal exons, or variable exons, are followed by downstream C-terminal exons, or constant exons, which are shared by all genes in the cluster. The large, uninterrupted N-terminal exons each encode six cadherin ectodomains while the C-terminal exons encode the cytoplasmic domain. These neural cadherin-like cell adhesion proteins are integral plasma membrane proteins that most likely play a critical role in the establishment and function of specific cell-cell connections in the brain. Alternative splicing has been observed and additional variants have been suggested but their full-length nature has yet to be determined. [provided by RefSeq, Jul 2008] (NCBI Entrez Gene Database, 56139)
Link: http://www.ncbi.nlm.nih.gov/gene/56139
